# ZNF10

Organism: Homo sapiens
Source: miEAA, NPInter mature

microRNAs (11):
hsa-miR-181b-5p, hsa-miR-325, hsa-miR-4269, hsa-miR-4458, hsa-miR-449b-3p, hsa-miR-4500, hsa-miR-455-3p, hsa-miR-485-3p, hsa-miR-582-3p, hsa-miR-888-3p, hsa-miR-98-5p
